spinocerebellar ataxia 6
Caenorhabditis elegans, Alliance of Genome Resources disease annotations

An autosomal dominant cerebellar ataxia that is characterized by progressive ataxia, has material basis in mutation in the CACNA1A gene.

Identifier: DOID:0050956
Synonyms: SCA6; spinocerebellar ataxia type 6
Parent terms: is a autosomal dominant cerebellar ataxia
Evidence codes: IEA electronic annotation

Associated genes (1):
- unc-2 (Voltage-dependent calcium channel type A subunit alpha-1): implicated via orthology, IEA based on CACNA1A (Hsa), Cacna1a (Mmu)
